GO term: hypothalamus cell migration
Species: Homo sapiens
Database: Gene Ontology annotations
Description: The directed movement of a cell into the hypothalamus region of the forebrain.
Identifier: GO:0021855
Parent terms: is a cell migration; part of hypothalamus development
Child terms with annotated genes: hypothalamic tangential migration using cell-axon interactions (6)
Aspect: biological process
Evidence codes: IEA electronic annotation; ISS sequence or structural similarity

Genes annotated directly (1):
- FOXB1 (forkhead box B1): involved in, ISS; IEA

Further genes annotated to more specific terms (6):
NDNF, NRP1, NRP2, PLXNA1, PLXNA3, SEMA3E
